Ssfa2
Mus musculus, miEAA, NPInter mature

microRNAs (17):
- mmu-miR-125b-2-3p
- mmu-miR-182-5p
- mmu-miR-208a-3p
- mmu-miR-208b-3p
- mmu-miR-21a-3p
- mmu-miR-21c
- mmu-miR-224-5p
- mmu-miR-26a-5p
- mmu-miR-26b-3p
- mmu-miR-27b-3p
- mmu-miR-3099-3p
- mmu-miR-384-3p
- mmu-miR-499-5p
- mmu-miR-664-3p
- mmu-miR-693-3p
- mmu-miR-743a-3p
- mmu-miR-743b-3p
